Organism: Saccharomyces cerevisiae S288C
Source: Gene Ontology annotations
Aspect: molecular function
Evidence codes: EXP inferred from experiment; IBA biological aspect of ancestor; IEA electronic annotation

Genes annotated directly (1):
- KRE33 (ribosome biosynthesis protein KRE33): enables, EXP PMID:25653167; IBA; IEA

GO term: tRNA cytidine N4-acetyltransferase activity
Catalysis of the reaction: a cytidine in tRNA + acetyl-CoA + ATP + H2O = ADP + an N4-acetylcytidine in tRNA + CoA + H+ + phosphate.
Identifier: GO:0051392
Synonyms: tRNA N4-acetyltransferase activity
Parent terms: is a N-acetyltransferase activity; is a catalytic activity, acting on a tRNA
